# CEDIRANIB

Organism: Homo sapiens
Source: DGIdb

Targets (48):
- ABL1 (ABL proto-oncogene 1, non-receptor tyrosine kinase): DTC
- ACVR1 (activin A receptor type 1): DTC
- ALK (ALK receptor tyrosine kinase): DTC
- AURKB (aurora kinase B): DTC
- AXL (AXL receptor tyrosine kinase): DTC
- BLK (BLK proto-oncogene, Src family tyrosine kinase): DTC
- BRAF (B-Raf proto-oncogene, serine/threonine kinase): JAX-CKB
- BRCA1 (BRCA1 DNA repair associated): CIViC
- BRCA2 (BRCA2 DNA repair associated): CIViC
- CAMK2B (calcium/calmodulin dependent protein kinase II beta): DTC
- CHEK2 (checkpoint kinase 2): DTC
- CSF1R (colony stimulating factor 1 receptor): inhibitor; DTC, GuideToPharmacology
- ERBB2 (erb-b2 receptor tyrosine kinase 2): DTC
- ERBB4 (erb-b2 receptor tyrosine kinase 4): DTC
- FER (FER tyrosine kinase): DTC
- FGFR1 (fibroblast growth factor receptor 1): DTC, JAX-CKB
- FGFR2 (fibroblast growth factor receptor 2): JAX-CKB
- FGFR3 (fibroblast growth factor receptor 3): DTC, JAX-CKB
- FLT1 (fms related receptor tyrosine kinase 1): inhibitor; CancerCommons, ChEMBL, ClearityFoundationClinicalTrial, DTC, GuideToPharmacology, TALC, TdgClinicalTrial
- FLT3 (fms related receptor tyrosine kinase 3): inhibitor; GuideToPharmacology
- FLT4 (fms related receptor tyrosine kinase 4): inhibitor; ChEMBL, ClearityFoundationClinicalTrial, DTC, GuideToPharmacology, TALC, TdgClinicalTrial
- FRK (fyn related Src family tyrosine kinase): DTC
- FYN (FYN proto-oncogene, Src family tyrosine kinase): DTC
- KDR (kinase insert domain receptor): inhibitor; ChEMBL, ClearityFoundationClinicalTrial, GuideToPharmacology, MyCancerGenome, TALC, TTD, TdgClinicalTrial
- KIT (KIT proto-oncogene, receptor tyrosine kinase): inhibitor; ChEMBL, GuideToPharmacology, TALC
- LCK (LCK proto-oncogene, Src family tyrosine kinase): DTC
- LTK (leukocyte receptor tyrosine kinase): DTC
- LYN (LYN proto-oncogene, Src family tyrosine kinase): DTC
- MAP2K2 (mitogen-activated protein kinase kinase 2): DTC
- MAP4K2 (mitogen-activated protein kinase kinase kinase kinase 2): DTC
- MAP4K4 (mitogen-activated protein kinase kinase kinase kinase 4): DTC
- MAP4K5 (mitogen-activated protein kinase kinase kinase kinase 5): DTC
- MINK1 (misshapen like kinase 1): DTC
- MST1R (macrophage stimulating 1 receptor): DTC
- NF1 (neurofibromin 1): CGI
- PDGFRA (platelet derived growth factor receptor alpha): inhibitor; ChEMBL, DTC, GuideToPharmacology
- PDGFRB (platelet derived growth factor receptor beta): inhibitor; ChEMBL, DTC, GuideToPharmacology, TALC
- PLK4 (polo like kinase 4): DTC
- PRKD2 (protein kinase D2): DTC
- PTK6 (protein tyrosine kinase 6): DTC
- RET (ret proto-oncogene): DTC
- SLK (STE20 like kinase): DTC
- SRC (SRC proto-oncogene, non-receptor tyrosine kinase): DTC
- STK3 (serine/threonine kinase 3): DTC
- SYK (spleen associated tyrosine kinase): DTC
- TAOK1 (TAO kinase 1): DTC
- VHL (von Hippel-Lindau tumor suppressor): JAX-CKB
- YES1 (YES proto-oncogene 1, Src family tyrosine kinase): DTC
